Organism: Homo sapiens
Source: miEAA, NPInter mature

microRNAs (2):
- hsa-miR-3194-5p
- hsa-miR-3198

microRNA set: NINJ1
